early-onset Parkinson's disease
Saccharomyces cerevisiae S288C, Alliance of Genome Resources disease annotations

A Parkinson's disease characterized by onset of motor symptoms earlier than typically seen, usually prior to 50 years of age.

Identifier: DOID:0060894
Synonyms: early-onset Parkinson disease; young-onset Parkinson disease
Parent terms: is a Parkinson's disease
Child terms with annotated genes: Parkinson's disease 6 (1); Kufor-Rakeb syndrome (1); Parkinson's disease 19A (1); juvenile-onset Parkinson's disease (1); Parkinson's disease 23 (1); Parkinson's disease 20 (3); Parkinson's disease 25 (2)
Evidence codes: IEA electronic annotation; ISS sequence or structural similarity

Associated genes (6):
- HSP31 (glutathione-independent methylglyoxalase): implicated, ISS based on PARK7 (Hsa) PMID:14745011
- INP51 (phosphoinositide 5-phosphatase INP51): implicated via orthology, IEA based on unc-26 (Cel)
- INP52 (phosphatidylinositol-3-/phosphoinositide 5-phosphatase INP52): implicated via orthology, IEA based on unc-26 (Cel)
- INP53 (phosphatidylinositol-3-/phosphoinositide 5-phosphatase INP53): implicated via orthology, IEA based on unc-26 (Cel)
- RGD2 (GTPase-activating protein RGD2): implicated via orthology, IEA based on Sgip1 (Dme)
- SYP1 (Syp1p): implicated via orthology, IEA based on Sgip1 (Dme)

Further genes annotated to more specific terms (6):
- YPK9 (putative acid anhydride hydrolase)
- VPS13 (membrane morphogenesis protein VPS13)
- FZO1 (mitofusin)
- SWA2 (auxilin-like protein SWA2)
- RRD1 (peptidylprolyl isomerase RRD1)
- RRD2 (peptidylprolyl isomerase RRD2)
